# negative regulation of glomerular mesangial cell proliferation (GO:0072125)

Organism: Mus musculus
Source: miEAA, GO Annotations indirect mature

microRNAs (5):
mmu-miR-125a-5p, mmu-miR-20a-5p, mmu-miR-146a-5p, mmu-miR-17-5p, mmu-miR-106b-5p
